Disease: pleurisy
Species: Drosophila melanogaster
Database: Alliance of Genome Resources disease annotations
Description: A pleural disease that is characterized by inflammation of the pleura, the lining of the pleural cavity surrounding the lungs.
Identifier: DOID:10247
Synonyms: pleurisies; pleuritides; pleuritis
Parent terms: is a pleural disease; is a Respiratory Tract Infections
Evidence codes: IEA electronic annotation

Associated genes (6):
- iPLA2-VIA (calcium-independent phospholipase A2 VIA): marker via orthology, IEA based on Pla2g6 (Rno)
- CG33159 (uncharacterized protein): implicated via orthology, IEA based on Elane (Rno)
- sphe (spheroide): implicated via orthology, IEA based on Elane (Rno)
- Spn28Dc (Serpin 28Dc): implicated via orthology, IEA based on SERPINE1 (Hsa)
- CG32271 (uncharacterized protein): implicated via orthology, IEA based on Elane (Rno)
- Nos (Nitric oxide synthase): marker via orthology, IEA based on Nos2 (Rno)
